SB-408010
Homo sapiens, Probes & Drugs

Targets (4):
- DHCR24 (24-dehydrocholesterol reductase): inhibitor; biochemical pActivity 5.72
- MCM5 (minichromosome maintenance complex component 5): inhibitor; biochemical pActivity 5.8
- GSK3A (glycogen synthase kinase 3 alpha): biochemical pActivity 6.34
- GSK3B (glycogen synthase kinase 3 beta): biochemical pActivity 6.34
